Organism: Caenorhabditis elegans
Source: WormBase development annotations

Genes expressed at this stage: WBPaper00040986 (109):
lin-39, saeg-2, cwn-1, skr-8, pes-1, moe-3, zip-8, lsy-27, pros-1, C50F7.5, sup-37, eor-1, nhr-67, lin-13, hlh-26, attf-2, hlh-1, nob-1, ceh-41, irx-1, pal-1, egl-27, glp-1, hlh-3, C25D7.10,
F21D5.9, dpl-1, myrf-2, ceh-43, ceh-21, dhhc-10, eef-1A.1, sma-9, die-1, R144.3, sea-1, pax-3, his-72, elt-2, elt-1, pgp-3, dsl-1, ref-1, fkh-4, nhr-69, hmg-11, ceh-27, nhr-23, mep-1, nhr-2,
lin-26, cnd-1, tlp-1, nhr-49, cdc-5L, mir-57, tbx-9, nhr-68, lir-2, tbx-35, ceh-6, F16B12.6, tbx-8, tbx-11, lin-32, dpy-31, sdz-38, attf-4, ttx-3, ZK185.1, alr-1, sdc-2, nhr-79, egl-5, sdz-28,
pgp-2, hmg-1.2, cep-1, rbm-26, elt-6, nhr-57, nhr-171, gadr-1, T22C8.3, lin-11, hsp-3, pbrm-1, ref-2, mab-5, nfyb-1, tps-2, ceh-16, isw-1, hlh-16, nhr-25, zip-9, mel-28, ceh-36, aptf-4, lin-1,
B0310.2, mml-1, tbx-38, swsn-7, vab-7, pha-4, hnd-1, unc-130, madf-10

Life stage: 195 min post first-cleavage Ce
The time period encompassing the 195th minute post first cleavage at 20 Centigrade with respect to Sulston's lineage tree.
Identifier: WBls:0000306
Parent terms: is a occurrent; is a C. elegans life stage occurring during gastrulation; part of gastrulating embryo Ce
